Organism: Pseudomonas aeruginosa PAO1
Source: Gene Ontology annotations
Aspect: molecular function
Evidence codes: EXP inferred from experiment

Genes annotated directly (1):
- pchP: enables, EXP PMID:10387109; EXP PMID:15886911; EXP PMID:2116592

GO term: phosphoethanolamine phosphatase activity
Catalysis of the reaction: phosphoethanolamine + H2O = ethanolamine + phosphate.
Identifier: GO:0052732
Parent terms: is a phosphatase activity
